Gm20388
Mus musculus, miEAA, NPInter mature

microRNAs (3):
- mmu-miR-182-5p
- mmu-miR-466i-3p
- mmu-miR-6240
